# carboxylic acid catabolic process

Organism: Xenopus tropicalis
Source: Gene Ontology annotations
Aspect: biological process
Evidence codes: IBA biological aspect of ancestor; IEA electronic annotation

The chemical reactions and pathways resulting in the breakdown of carboxylic acids, any organic acid containing one or more carboxyl (-COOH) groups.

Genes annotated directly (3):
- acadsb (acyl-CoA dehydrogenase short/branched chain): acts upstream of or within, IEA
- hacl1 (2-hydroxyacyl-CoA lyase 1): acts upstream of or within, IEA
- pon2 (paraoxonase 2): involved in, IBA

Further genes annotated to more specific terms (135):
aasdhppt, aass, abat, abcd1, abcd2, abcd3, abcd4, abhd1, abhd2, abhd3, acaa1, acaa2, acad11, acadl, acadm, acads, acadvl, acat1, acmsd, acot7, acot8, acox1, acox2, acox3, acoxl,
acsf3, adtrp, agxt2, aldh1l1, aldh1l2, aldh5a1, aldh6a1, amdhd1, amdhd2, amt, aspg, asrgl1, auh, bcat1, bcat2, bckdha, bckdhb, blmh, cdo1, cpt1a, cpt1al, cpt1b, cpt2, cyp26a1, cyp26b1,
cyp26c1, dao, dbt, ddo, decr1, decr2, dmgdh, ech1, echdc1, echdc2, echs1, eci1, eci2, eci3, ehhadh, etfa, etfb, faah, faah.2, faah.3, fah, gcat, gcdh, gcsh, gldc,
gls, gls2, glud1, gnpda1, gnpda2, got2, gpt, gpt2, gstz1, haao, hadh, hadha, hadhb, hal, hal.2, hdc, hgd, hibadh, hibch, hmgcl, hmgcll1, hpd, hpd-like.2, hsd17b4, ido2,
ivd, kmo, kynu, ldha, ldhb, ldhd, LOC100486129, LOC100495442, LOC100497391, lpin1, lpin2, lpin3, mccc2, MGC147631, npl, oat, pah, pccb, phyh, pipox, prodh, prodh2, qprt, renbp, sardh,
sds, sdsl, slc25a44, tat, tdh, tdo2, uevld, uroc1, XB5822195, XB5906919

Identifier: GO:0046395
Synonyms: carboxylic acid breakdown; carboxylic acid catabolism; carboxylic acid degradation
Parent terms: is a carboxylic acid metabolic process; is a small molecule catabolic process
Child terms with annotated genes: sulfur amino acid catabolic process (2); aromatic amino acid catabolic process (18); branched-chain amino acid catabolic process (15); N-acetylneuraminate catabolic process (5); dicarboxylic acid catabolic process (7); monocarboxylic acid catabolic process (64); proteinogenic amino acid catabolic process (56); non-proteinogenic amino acid catabolic process (5)
